Relations of Homo sapiens MCM3 in MSigDB transcription factor motif sets, through Pathway Commons

MCM3 has its expression controlled by E2F1 [PMID 11719808]; E2F4; RB1; TFDP1 [PMID 11719808]; TFDP2.